microRNA set: NCOR1
Species: Homo sapiens
Database: miEAA, NPInter mature

microRNAs (6):
hsa-miR-372-3p, hsa-miR-494-3p, hsa-miR-495-3p, hsa-miR-5688, hsa-miR-615-3p, hsa-miR-758-3p
